# response to neutral pH

Organism: Candida tropicalis MYA-3404
Source: Gene Ontology annotations
Aspect: biological process
Evidence codes: IEA electronic annotation

Any process that results in a change in state or activity of a cell or an organism (in terms of movement, secretion, enzyme production, gene expression, etc.) as a result of a neutral pH (pH close to 7) stimulus. pH is a measure of the acidity or basicity of an aqueous solution.

Genes annotated directly (3):
- ASH1 (DNA-binding transcription repressor): acts upstream of or within, IEA
- PDE2 (3',5'-cyclic-nucleotide phosphodiesterase): acts upstream of or within, IEA
- SRV2 (adenylate cyclase-binding protein): acts upstream of or within, IEA

Further genes annotated to more specific terms (59):
ASC1 BMH1 CAS4 CBK1 CCN1 CPH2 CSH3 CTN3 CTRG_01728 CTRG_05694 CWT1 GCN4 GDA1 GPA2 HAP5 HGC1 HGT12 HYM1 INP51 KEM1 KIC1 KRE5 MNN2 MOB2 MP65
MSS11 NOT4 NRG1 OLE1 PGA59 PMT2 PMT4 PMT6 PSD1 PTC8 RBR1 RCK2 RIM101 RIM20 RIM21 RIM9 SFL2 SIT4 SNF2 SNF7 SOG2 SRR1 SSK1 SSU81 SSY1
SUR7 SWI1 TOP2 UME6 VPS20 VPS22 VPS28 VPS36 YAK1

Identifier: GO:0036176
Parent terms: is a response to pH
Child terms with annotated genes: filamentous growth of a population of unicellular organisms in response to neutral pH (58); cellular response to neutral pH (49)
